Relations of Homo sapiens HSBP1 in curated interaction databases, through Pathway Commons

HSBP1 interacts with ADRB1 (IntAct) [PMID 23381222]; ATG101 (BioGRID) [PMID 33961781, 35271311]; BAP1 (BioGRID) [PMID 35446349]; BEND3 (BioGRID) [PMID 33961781]; BLOC1S5 (IntAct/BioGRID) [PMID 32296183]; BLOC1S6 (BioGRID) [PMID 33961781]; BORCS6 (IntAct/BioGRID) [PMID 26186194, 28514442, 33961781]; BRK1 (IntAct/BioGRID) [PMID 32296183, 33961781]; BSPRY (IntAct/BioGRID) [PMID 28514442, 33961781]; CAPZB (BioGRID) [PMID 35271311]; CCHCR1 (IntAct/BioGRID) [PMID 25416956, 29892012, 32296183, 33961781]; CEP63 (IntAct) [PMID 35709258]; CIT (BioGRID) [PMID 31586073]; COG7 (BioGRID) [PMID 33961781]; CYSRT1 (IntAct/BioGRID) [PMID 32296183]; DYRK1A (BioGRID) [PMID 30979931]; EEA1 (BioGRID) [PMID 33961781]; FAM24B (BioGRID) [PMID 33961781]; FAM9C (BioGRID) [PMID 33961781]; FARSB (BioGRID) [PMID 33961781]; FHIP2A (IntAct) [PMID 34882091]; FOXA1 (BioGRID) [PMID 30572598]; FYN (BioGRID) [PMID 10571082]; GORASP2 (IntAct/BioGRID) [PMID 32296183]; GSX1 (BioGRID) [PMID 33961781].
HSBP1 interacts with HSF1 (BioGRID/HPRD) [PMID 9649501]; HSF2BP (BioGRID) [PMID 33961781]; HSPA1A (HPRD) [PMID 9649501]; HSPA1B (HPRD) [PMID 9649501]; HSPA4 (BioGRID) [PMID 9649501]; IFT57 (IntAct/BioGRID) [PMID 26186194, 28514442, 33961781]; KIAA1217 (IntAct/BioGRID) [PMID 25416956]; KIFC3 (IntAct/BioGRID) [PMID 25416956, 32296183]; KRTAP1-1 (IntAct/BioGRID) [PMID 32296183]; KRTAP10-3 (BioGRID) [PMID 25416956]; KRTAP10-7 (IntAct/BioGRID) [PMID 25416956]; KRTAP10-9 (IntAct/BioGRID) [PMID 32296183]; LIN54 (IntAct) [PMID 17531812]; LNX1 (IntAct/BioGRID) [PMID 25416956, 29892012, 32296183]; LURAP1 (BioGRID) [PMID 33961781]; LYN (BioGRID) [PMID 10571082]; MIF (BioGRID) [PMID 35271311]; MPP7 (IntAct/BioGRID) [PMID 32296183]; MTMR4 (BioGRID) [PMID 25659891]; NOTCH2NLA (IntAct/BioGRID) [PMID 25416956, 31515488]; NUF2 (BioGRID) [PMID 33961781]; ODF2 (IntAct/BioGRID) [PMID 26638075]; POC1B (IntAct/BioGRID) [PMID 28514442, 33961781]; RB1CC1 (IntAct/BioGRID) [PMID 20562859, 34226595]; RCAN2 (IntAct/BioGRID) [PMID 28514442, 33961781].
HSBP1 interacts with RNF175 (BioGRID) [PMID 33961781]; RRBP1 (BioGRID) [PMID 22939629]; S100A4 (BioGRID) [PMID 33961781]; SCLT1 (IntAct/BioGRID) [PMID 26638075]; SDCBP (IntAct/BioGRID) [PMID 25416956, 32296183]; SDCBP2 (IntAct/BioGRID) [PMID 32296183]; SRC (BioGRID) [PMID 10571082]; STX11 (IntAct/BioGRID) [PMID 28514442, 33961781]; TAF1 (BIND) [PMID 12808131]; TMCC3 (BioGRID) [PMID 33961781]; ULK1 (IntAct/BioGRID) [PMID 32707033]; VCP (BioGRID) [PMID 23383273]; WASF2 (BioGRID) [PMID 35271311]; WASHC1 (BioGRID) [PMID 32296183]; WASHC3 (IntAct/BioGRID/HPRD) [PMID 16189514, 25416956, 28514442, 31515488, 32296183, 33961781]; ZBTB25 (IntAct/BioGRID) [PMID 32296183].